Organism: Mus musculus
Source: miEAA, miRWalk GO mature

microRNAs (29):
mmu-miR-34a-5p, mmu-let-7b-5p, mmu-miR-503-5p, mmu-miR-124-3p, mmu-miR-133a-3p, mmu-miR-223-3p, mmu-miR-541-5p, mmu-miR-7b-5p, mmu-miR-340-5p, mmu-miR-210-3p, mmu-miR-324-3p, mmu-miR-16-5p, mmu-miR-19b-3p, mmu-miR-26a-5p, mmu-miR-34c-5p, mmu-miR-34b-5p, mmu-miR-24-3p, mmu-miR-181a-5p, mmu-miR-362-5p, mmu-miR-1a-3p, mmu-miR-449a-5p, mmu-miR-758-3p, mmu-miR-195a-5p, mmu-miR-181a-1-3p, mmu-miR-301b-3p,
mmu-miR-15a-5p, mmu-miR-497a-5p, mmu-miR-9-5p, mmu-miR-30e-5p

microRNA set: GO0007015 actin filament organization
